# Coxsackievirus A12 VP3 protein

Organism: Homo sapiens
Source: Enrichr library Virus-Host PPI P-HIPSTer 2020
Set type: human proteins that interact, or are predicted to interact, with a virus or viral protein
Resource: http://phipster.org/

Genes (26):
ATM, BRCA1, CD55, CD8A, CFHR4, CSMD2, CSNK2A1, EP300, FBLN7, FN1, GRB2, ICAM1, NPM1, SFN, SRC, SRPX, STAT1, STAT3, SUMO2, VCAM1, YWHAB, YWHAE, YWHAG, YWHAH, YWHAQ,
YWHAZ
